# Golgi vesicle transport

Organism: Drosophila melanogaster
Source: Gene Ontology annotations
Aspect: biological process
Evidence codes: IBA biological aspect of ancestor; IC inferred by curator; IEA electronic annotation; IMP mutant phenotype; ISM sequence model; ISS sequence or structural similarity

The directed movement of substances into, out of or within the Golgi apparatus, mediated by vesicles.

Genes annotated directly (32):
- bai (baiser): involved in, ISM PMID:15145531
- Bet3 (Blocked early in transport 3): involved in, IC PMID:29273580; IEA
- Bet5 (Blocked early in transport 5): involved in, IC PMID:29273580
- brun (brunelleschi): involved in, IC PMID:29273580
- CG11396 (uncharacterized protein): involved in, IC PMID:29273580
- CG31787 (uncharacterized protein): involved in, ISM PMID:15145531
- CG4953 (uncharacterized protein): involved in, IC PMID:29273580
- CG9067 (uncharacterized protein): involved in, IC PMID:29273580
- CG9308 (uncharacterized protein): involved in, ISM PMID:15145531
- CHOp24 (CHOp24): involved in, ISM PMID:15145531
- eca (eclair): involved in, ISM PMID:15145531
- GCC185 (GRIP and coiled-coil domain containing 185 kDa): involved in, IC PMID:19001129
- GCC88 (GRIP and coiled-coil domain containing 88 kDa): involved in, IC PMID:19001129
- GM130 (Golgi matrix protein 130 kD): involved in, IC PMID:19001129
- Golgin245 (Golgin-245): involved in, IC PMID:19001129; IBA
- Golgin97 (Golgin 97): involved in, IC PMID:19001129
- gry (gryzun): involved in, IC PMID:29273580
- l(3)76BDm (lethal (3) 76BDm): involved in, IC PMID:29273580
- loj (logjam): involved in, ISM PMID:15145531
- opm (opossum): involved in, ISM PMID:15145531
- p115 (p115): involved in, IEA
- p24-1 (p24-related-1): involved in, ISM PMID:15145531
- p24-2 (p24-related-2): involved in, ISM PMID:15145531
- SIDL (Shal Interactor of Di-Leucine Motif): involved in, IC PMID:29273580; IEA
- spir (spire): involved in, IBA
- Syx16 (Syntaxin 16): involved in, IMP PMID:12414991
- Syx6 (Syntaxin 6): involved in, IEA
- Trs20 (TRAPP subunit 20): involved in, IC PMID:29273580
- Trs23 (TRAPP subunit 23): involved in, IC PMID:29273580
- Trs31 (TRAPP subunit 31): involved in, IC PMID:29273580; IEA
- Trs33 (TRAPP subunit 33): involved in, IC PMID:29273580; IEA
- Vps51 (Vacuolar protein sorting 51): involved in, IBA

Genes annotated directly: involved in, ISS (4):
Golgin84, Gos28, Rint1, Zw10

Further genes annotated to more specific terms (109):
alphaCOP, alphaSnap, AP-1mu, AP-2mu, Arf1, ArfGAP3, Arfrp1, Bet1, beta'COP, betaCOP, boca, CG11857, CG13887, CG15099, CG16865, CG17883, CG3104, CG31495, CG31729, CG32069, CG32576, CG3500, CG3652, CG4293, CG5447,
CG5510, CG7011, CG7083, CG9175, CG9356, CG9536, CG9590, Cln3, cm, cni, cnir, Cog1, Cog2, Cog3, Cog4, Cog6, Cog7, Cog8, comm, comt, deltaCOP, dor, epsilonCOP, ergic53, Exo84,
fidipidine, fws, g, GABPI, gammaCOP, garz, Gga, Gmap, KdelR, l(2)gl, Lerp, Madm, Nsf2, or, PAPLA1, PGAP5, Rab1, Rab11, Rab14, Rab2, Rab6, Rab9Fb, RabGGTa, S, Sar1,
sau, scat, Sec13, Sec15, Sec16, Sec20, Sec22, Sec23, Sec24AB, Sec24CD, Sec3, Sec31, Sec5, Sec6, Sec71, Sec8, Slh, Snap24, Snx3, strat, Sys1, Syx18, Syx5, Tango1, Tmf,
Tomosyn, Use1, Vamp7, Vti1a, wls, Yif1, Yip1d1, Ykt6, zetaCOP

Identifier: GO:0048193
Parent terms: is a vesicle-mediated transport
Child terms with annotated genes: endoplasmic reticulum to Golgi vesicle-mediated transport (72); retrograde vesicle-mediated transport, Golgi to endoplasmic reticulum (23); intra-Golgi vesicle-mediated transport (28); post-Golgi vesicle-mediated transport (40); early endosome to Golgi transport (4); late endosome to Golgi transport (1); COPI-coated vesicle budding (1); Golgi vesicle budding (2); Golgi vesicle fusion to target membrane (1); vesicle fusion with Golgi apparatus (6)
